# abnormal MHC II cell surface expression on macrophages

Organism: Mus musculus
Source: Mouse Genome Informatics, Mammalian Phenotype annotations of single-gene genotypes

anomaly in the ability of macrophages to express major histocompatibility complex class II at the cell surface

Genes whose perturbation gives this phenotype (7):
- Ciita (class II transactivator): Ciita<tm1Ccum>/Ciita<tm1Ccum> PMID:8624807
- Csf2 (colony stimulating factor 2 (granulocyte-macrophage)): Csf2<tm1Ard>/Csf2<tm1Ard> PMID:10684813
- H2-Aa (histocompatibility 2, class II antigen A, alpha): H2-Aa<b-tm1Blt>/H2-Aa<b-tm1Blt> PMID:10621974
- Ifng (interferon gamma): Ifng<tm1Ts>/Ifng<tm1Ts> PMID:8456300
- Nup98 (nucleoporin 98): Nup98<tm1Bmaf>/Nup98<+> PMID:16546098
- Rfx5 (regulatory factor X, 5 (influences HLA class II expression)): Rfx5<tm1.1Ifo>/Rfx5<tm1.1Ifo> PMID:9491996
- Stat1 (signal transducer and activator of transcription 1): Stat1<tm1Dlv>/Stat1<tm1Dlv> PMID:14670297; Stat1<tm1Tdec>/Stat1<tm1Tdec> PMID:14670297

Identifier: MP:0005040
Parent terms: is a abnormal macrophage antigen presentation; is a abnormal level of surface class II molecules
